Organism: Drosophila melanogaster
Source: Alliance of Genome Resources disease annotations
Evidence codes: IEA electronic annotation

Associated genes (4):
- CG14507 (uncharacterized protein): implicated via orthology, IEA based on PLA2G2A (Hsa)
- Ugt302K1 (UDP-glycosyltransferase family 302 member K1): implicated via orthology, IEA based on UGT1A1 (Hsa)
- Ugt35C1 (UDP-glycosyltransferase family 35 member C1): implicated via orthology, IEA based on UGT1A1 (Hsa)
- Ugt49B2 (UDP-glycosyltransferase family 49 member B2): implicated via orthology, IEA based on UGT1A1 (Hsa)

Further genes annotated to more specific terms (4):
CG10226, Mdr50, Mdr49, Mdr65

Disease: cholecystolithiasis
Presence or formation of GALLSTONES in the GALLBLADDER.
Identifier: DOID:11151
Parent terms: is a cholelithiasis
Child terms with annotated genes: Gallstones (4)
